Term: brain endothelium cell line
Species: Homo sapiens
Database: TISSUES (Jensen lab), knowledge channel; confidence from 1 to 5
Identifier: BTO:0003249
Parent terms: is a brain cell line
Child terms with annotated genes: brain capillary endothelial cell line (1)
Aspect: BrendaTissueOBO

Genes annotated directly (1):
- CERCAM (cerebral endothelial cell adhesion molecule): confidence 4, UniProtKB-RC
